Disease: familial focal epilepsy with variable foci 2
Species: Rattus norvegicus
Database: Rat Genome Database disease ontology annotations
Description: A familial focal epilepsy with variable foci that has material basis in heterozygous mutation in the NPRL2 gene on chromosome 3p21.
Identifier: DOID:0081422
Synonyms: FFEVF2; NPRL2-RELATED CONDITION
Parent terms: is a familial focal epilepsy with variable foci
Evidence codes: ISO sequence orthology

Genes annotated directly (3):
- Clcn2 (chloride voltage-gated channel 2): ISO from ClinVar PMID:25741868
- Nprl2 (NPR2-like, GATOR1 complex subunit): ISO from OMIM; ISO from ClinVar PMID:25741868
- Npr2 (natriuretic peptide receptor 2): ISO from ClinVar
